Organism: Homo sapiens
Source: SMPDB, Enrichment Map gene sets

Genes (8):
GNAQ, PRKCB, HRH1, GNG2, ITPR1, GNB1, PLCB1, NFKB1

Pathway: Pyrrobutamine H1-Antihistamine Action
Identifier: SMP0062887
